PMC6547541-13059 2019 1713 MOESM2 ESM.xlsx-Eig DN-Unnamed 34
Homo sapiens, Enrichr library Rummagene signatures

Study: PMC6547541
Set type: gene sets mined from supplementary tables of open-access papers
Resource: https://rummagene.com/

Labelled down (147):
- LGR4 (leucine rich repeat containing G protein-coupled receptor 4)
- TRAF4 (TNF receptor associated factor 4)
- EGFR (epidermal growth factor receptor)
- GSTA1 (glutathione S-transferase alpha 1)
- SP110 (SP110 nuclear body protein)
- MARVELD3 (MARVEL domain containing 3)
- PLBD1 (phospholipase B domain containing 1)
- PSMB10 (proteasome 20S subunit beta 10)
- TNFRSF10C (TNF receptor superfamily member 10c)
- SH2D4A (SH2 domain containing 4A)
- TNFRSF10D (TNF receptor superfamily member 10d)
- KLF4 (KLF transcription factor 4)
- SECTM1 (secreted and transmembrane 1)
- NFE2L3 (NFE2 like bZIP transcription factor 3)
- NME2P1 (NME2 pseudogene 1)
- KCNQ1 (potassium voltage-gated channel subfamily Q member 1)
- NFATC1 (nuclear factor of activated T cells 1)
- KIF1C (kinesin family member 1C)
- TCEA3 (transcription elongation factor A3)
- GDF15 (growth differentiation factor 15)
- IRF5 (interferon regulatory factor 5)
- NME1-NME2 (NME1-NME2 readthrough)
- NINJ1 (ninjurin 1)
- ZBTB16 (zinc finger and BTB domain containing 16)
- TST (thiosulfate sulfurtransferase)
- NEDD4L (NEDD4 like E3 ubiquitin protein ligase)
- MMP14 (matrix metallopeptidase 14)
- TRAF7 (TNF receptor associated factor 7)
- SLC26A9 (solute carrier family 26 member 9)
- LYN (LYN proto-oncogene, Src family tyrosine kinase)
- OTX1 (orthodenticle homeobox 1)
- GPT (glutamic--pyruvic transaminase)
- NME2 (NME/NM23 nucleoside diphosphate kinase 2)
- DUSP22 (dual specificity phosphatase 22)
- ZMIZ2 (zinc finger MIZ-type containing 2)
- SMO (smoothened, frizzled class receptor)
- TMCO4 (transmembrane and coiled-coil domains 4)
- ZYX (zyxin)
- MPST (mercaptopyruvate sulfurtransferase)
- NET1 (neuroepithelial cell transforming 1)
- SLC35E1 (solute carrier family 35 member E1)
- RAB27B (RAB27B, member RAS oncogene family)
- RRAD (RRAD, Ras related glycolysis inhibitor and calcium channel regulator)
- TGIF2 (TGFB induced factor homeobox 2)
- SLC9A1 (solute carrier family 9 member A1)
- PSTPIP2 (proline-serine-threonine phosphatase interacting protein 2)
- WDR77 (WD repeat domain 77)
- MTR (5-methyltetrahydrofolate-homocysteine methyltransferase)
- JUN (Jun proto-oncogene, AP-1 transcription factor subunit)
- SKA3 (spindle and kinetochore associated complex subunit 3)
- PIP5K1B (phosphatidylinositol-4-phosphate 5-kinase type 1 beta)
- IQGAP2 (IQ motif containing GTPase activating protein 2)
- SEMA4G (semaphorin 4G)
- LTF (lactotransferrin)
- PTPRH (protein tyrosine phosphatase receptor type H)
- NR5A2 (nuclear receptor subfamily 5 group A member 2)
- NRG4 (neuregulin 4)
- LAMP3 (lysosome associated membrane protein 3)
- PMEL (premelanosome protein)
- SMPDL3B (sphingomyelin phosphodiesterase acid like 3B)
- OVOL1 (ovo like transcriptional repressor 1)
- TCIRG1 (T cell immune regulator 1, ATPase H+ transporting V0 subunit a3)
- GFUS (GDP-L-fucose synthase)
- POLD4 (DNA polymerase delta 4, accessory subunit)
- RELB (RELB proto-oncogene, NF-kB subunit)
- RBPJ (recombination signal binding protein for immunoglobulin kappa J region)
- TNFRSF10B (TNF receptor superfamily member 10b)
- VTN (vitronectin)
- ITGA6 (integrin subunit alpha 6)
- SRPK1 (SRSF protein kinase 1)
- PIEZO1 (piezo type mechanosensitive ion channel component 1 (Er blood group))
- YAP1 (Yes1 associated transcriptional regulator)
- TPBG (trophoblast glycoprotein)
- GJB1 (gap junction protein beta 1)
- TSKU (tsukushi, small leucine rich proteoglycan)
- SPTBN5 (spectrin beta, non-erythrocytic 5)
- FBP1 (fructose-bisphosphatase 1)
- TNFRSF10A (TNF receptor superfamily member 10a)
- PPARD (peroxisome proliferator activated receptor delta)
- MUC1 (mucin 1, cell surface associated)
- PRR15 (proline rich 15)
- SIPA1 (signal-induced proliferation-associated 1)
- ZNF710 (zinc finger protein 710)
- SLC41A1 (solute carrier family 41 member 1)
- OTC (ornithine transcarbamylase)
- USP54 (ubiquitin specific peptidase 54)
- NGEF (neuronal guanine nucleotide exchange factor)
- SGSH (N-sulfoglucosamine sulfohydrolase)
- PLEK2 (pleckstrin 2)
- ORAI1 (ORAI calcium release-activated calcium modulator 1)
- ITPKA (inositol-trisphosphate 3-kinase A)
- TCF3 (transcription factor 3)
- SMAD1 (SMAD family member 1)
- MGLL (monoglyceride lipase)
- UBD (ubiquitin like modifier D)
- ZFP36L1 (ZFP36 like 1 zinc finger CCCH-type)
- PALM3 (paralemmin 3)
- TTC7A (tetratricopeptide repeat domain 7A)
- NFKB2 (nuclear factor kappa B subunit 2)
- PLA2G1B (phospholipase A2 group IB)
- ZFHX3 (zinc finger homeobox 3)
- TK1 (thymidine kinase 1)
- SLC25A37 (solute carrier family 25 member 37)
- RAB11FIP4 (RAB11 family interacting protein 4)
- TMEM102 (transmembrane protein 102)
- MERTK (MER proto-oncogene, tyrosine kinase)
- TLR3 (toll like receptor 3)
- KCNK15 (potassium two pore domain channel subfamily K member 15)
- GPC1 (glypican 1)
- PRDM16 (PR/SET domain 16)
- MET (MET proto-oncogene, receptor tyrosine kinase)
- HLA-DMA (major histocompatibility complex, class II, DM alpha)
- WWC1 (WW and C2 domain containing 1)
- RNF144B (ring finger protein 144B)
- SMARCD1 (SWI/SNF related BAF chromatin remodeling complex subunit D1)
- GSTA2 (glutathione S-transferase alpha 2)
- EDN1 (endothelin 1)
- REEP6 (receptor accessory protein 6)
- SMAGP (small cell adhesion glycoprotein)
- NEDD4 (NEDD4 E3 ubiquitin protein ligase)
- PROX1 (prospero homeobox 1)
- TARBP2 (TARBP2 subunit of RISC loading complex)
- RAF1 (Raf-1 proto-oncogene, serine/threonine kinase)
- HMGA1 (high mobility group AT-hook 1)
- FOXC1 (forkhead box C1)
- SAV1 (salvador family WW domain containing protein 1)
- TANC1 (tetratricopeptide repeat, ankyrin repeat and coiled-coil containing 1)
- RASEF (RAS and EF-hand domain containing)
- MOCOS (molybdenum cofactor sulfurase)
- MACC1 (MET transcriptional regulator MACC1)
- HPD (4-hydroxyphenylpyruvate dioxygenase)
- SGK1 (serum/glucocorticoid regulated kinase 1)
- SAMHD1 (SAM and HD domain containing deoxynucleoside triphosphate triphosphohydrolase 1)
- CILK1 (ciliogenesis associated kinase 1)
- GSTA3 (glutathione S-transferase alpha 3)
- POLD1 (DNA polymerase delta 1, catalytic subunit)
- UBE2U (ubiquitin conjugating enzyme E2 U)
- FZD5 (frizzled class receptor 5)
- SPRY1 (sprouty RTK signaling antagonist 1)
- ODAM (odontogenic, ameloblast associated)
- TMPRSS2 (transmembrane serine protease 2)
- IDE (insulin degrading enzyme)
- PYGL (glycogen phosphorylase L)
- SERPINA3 (serpin family A member 3)
- SMAD6 (SMAD family member 6)
- LRG1 (leucine rich alpha-2-glycoprotein 1)
- GSTA5 (glutathione S-transferase alpha 5)
